Organism: Homo sapiens
Source: DSigDB
Evidence: kinase inhibitor profiling, LINCS panel

Targets (48):
- CAMK2B (calcium/calmodulin dependent protein kinase II beta): 14.0% of control activity at 10uM
- MKNK1 (MAPK interacting serine/threonine kinase 1): 6.8% of control activity at 10uM
- PTK2 (protein tyrosine kinase 2): 14.0% of control activity at 10uM
- INSRR (insulin receptor related receptor): 11.0% of control activity at 10uM
- STK33 (serine/threonine kinase 33): 13.0% of control activity at 10uM
- TNK2 (tyrosine kinase non receptor 2): 4.3% of control activity at 10uM
- RPS6KA4 (ribosomal protein S6 kinase A4): 7.2% of control activity at 10uM
- LRRK2 (leucine rich repeat kinase 2): 11.0% of control activity at 10uM; 7.2% of control activity at 10uM
- TXK (TXK tyrosine kinase): 7.2% of control activity at 10uM
- PLK1 (polo like kinase 1): 15.0% of control activity at 10uM
- TNK1 (tyrosine kinase non receptor 1): 3.4% of control activity at 10uM
- ROS1 (ROS proto-oncogene 1, receptor tyrosine kinase): 11.0% of control activity at 10uM
- LTK (leukocyte receptor tyrosine kinase): 1.8% of control activity at 10uM
- PIP4K2C (phosphatidylinositol-5-phosphate 4-kinase type 2 gamma): 8.1% of control activity at 10uM
- MKNK2 (MAPK interacting serine/threonine kinase 2): 0.2% of control activity at 10uM
- JAK3 (Janus kinase 3): 0.0% of control activity at 10uM
- HIPK4 (homeodomain interacting protein kinase 4): 2.4% of control activity at 10uM
- PDGFRB (platelet derived growth factor receptor beta): 12.0% of control activity at 10uM
- MYLK (myosin light chain kinase): 8.2% of control activity at 10uM
- ERBB4 (erb-b2 receptor tyrosine kinase 4): 0.0% of control activity at 10uM
- EGFR (epidermal growth factor receptor): 0.0% of control activity at 10uM; 0.1% of control activity at 10uM; 0.3% of control activity at 10uM; 0.2% of control activity at 10uM
- PTK6 (protein tyrosine kinase 6): 6.6% of control activity at 10uM
- TNIK (TRAF2 and NCK interacting kinase): 7.6% of control activity at 10uM
- CSNK2A1 (casein kinase 2 alpha 1): 1.1% of control activity at 10uM
- EPHB6 (EPH receptor B6): 12.0% of control activity at 10uM
- IGF1R (insulin like growth factor 1 receptor): 7.6% of control activity at 10uM
- TEC (tec protein tyrosine kinase): 11.0% of control activity at 10uM
- GAK (cyclin G associated kinase): 5.8% of control activity at 10uM
- MAP4K4 (mitogen-activated protein kinase kinase kinase kinase 4): 6.6% of control activity at 10uM
- ALK (ALK receptor tyrosine kinase): 2.5% of control activity at 10uM; 9.1% of control activity at 10uM
- HUNK (hormonally up-regulated Neu-associated kinase): 11.0% of control activity at 10uM
- ERBB2 (erb-b2 receptor tyrosine kinase 2): 0.0% of control activity at 10uM
- BTK (Bruton tyrosine kinase): 0.9% of control activity at 10uM
- BLK (BLK proto-oncogene, Src family tyrosine kinase): 5.2% of control activity at 10uM
- CSNK2A2 (casein kinase 2 alpha 2): 0.9% of control activity at 10uM
- HIPK2 (homeodomain interacting protein kinase 2): 11.0% of control activity at 10uM
- INSR (insulin receptor): 3.0% of control activity at 10uM
- DAPK2 (death associated protein kinase 2): 9.4% of control activity at 10uM
- MAP2K5 (mitogen-activated protein kinase kinase 5): 1.2% of control activity at 10uM
- HIPK1 (homeodomain interacting protein kinase 1): 14.0% of control activity at 10uM
- PLK4 (polo like kinase 4): 9.3% of control activity at 10uM
- FLT3 (fms related receptor tyrosine kinase 3): 12.0% of control activity at 10uM; 7.1% of control activity at 10uM; 6.2% of control activity at 10uM
- DAPK3 (death associated protein kinase 3): 10.0% of control activity at 10uM
- MAP3K19 (mitogen-activated protein kinase kinase kinase 19): 0.1% of control activity at 10uM
- MINK1 (misshapen like kinase 1): 13.0% of control activity at 10uM
- MYO3B (myosin IIIB): 7.8% of control activity at 10uM
- AAK1 (AP2 associated kinase 1): 14.0% of control activity at 10uM
- DAPK1 (death associated protein kinase 1): 7.8% of control activity at 10uM

Compound: AZD-9291
